Transcription factor: ZNF469 (zinc finger protein 469)
Species: Homo sapiens
Database: ChEA3 tissue library, muscle
Content: genes co-expressed with the factor in samples of this tissue

Co-expressed genes (300):
SLC2A6, TRAF3, SERPINH1, PXDN, FKBP10, ARFGAP1, P3H1, PLXNA3, P4HB, COL5A1, RRBP1, NFKB2, CD276, CDR2L, CKAP4, VAV2, GLI2, PLOD3, MYO9B, PIEZO1, POFUT2, SEC16A, ASPHD1, CLIP2, COLGALT1,
TMEM214, CHPF2, SEZ6L2, RELB, C11orf24, GPR107, BET1L, EHD1, BMP1, FAM171A1, SEC24D, TTYH3, P3H3, GNA12, CEP170B, SLC35C1, PDIA5, IMPDH1, TNFRSF10B, MOGS, SH3PXD2B, COL1A2, ECE1, TBC1D10A, MYADM,
CREB3L1, FURIN, CDC42BPB, PCNX3, ELOVL5, SLC38A10, GANAB, NACC1, CNTNAP1, SERP1, AMPD2, KIRREL1, CHSY1, AFAP1, LMF2, TMEM184B, CMIP, SLC35A2, SEC61A1, BOK, COL6A1, SKI, SLC25A22, P3H4, VASP,
MARVELD1, COTL1, KLF16, MAGED4B, DLGAP3, COL1A1, ADM2, SCARF2, GRIN2D, TRAF4, EXT1, KDELR2, KDELR1, CDR2, SARM1, FSCN1, PYCR1, LASP1, CLSTN1, LPCAT1, MAGED1, TLCD3A, LRRC8A, B4GALT1, CANT1,
TMED9, COL4A2, SLC52A2, SLC7A1, GNB1, CHPF, CARD11, ENC1, HM13, BCL9L, GATAD2A, DPY19L3, LRRC59, ZYX, PRKCSH, SEPTIN9, PDIA3, GMIP, CD83, SH3GL1, CDC42EP1, RIC8A, XXYLT1, GALNT2, CNN2,
SLC39A7, PPP1R18, CREB3L2, ARSI, EXT2, SYDE1, PRAF2, SURF4, COL4A1, EBI3, MRC2, PHLDA2, SLC38A12, ABL1, APBA2, NDST1, PRMT2IP, SRC, ADAMTS12, NT5DC2, ARF3, SHC1, DAP, TAFA3, PLOD1,
COL3A1, RNF145, ACTN1, EFNB1, TUBB2A, ELF4, ARHGEF10, ARHGDIA, PLXNB2, TGFB1I1, COL6A2, GNAI2, RAB31, CDC42EP5, NLGN2, FKBP14, HIVEP3, CD99, TMEM87B, ZC3H7B, FJX1, LRRC41, KCTD11, FLNB, SEC24A,
FRMD8, UBE2Z, PLEKHG2, ENTPD7, LOXL2, APP, SPHK1, DRD4, SHB, PRKCD, CACNG7, RAB35, NECTIN2, CERCAM, MYDGF, STX5, FGD1, RUSF1, IKBKE, ATXN7L3, TGFB1, SND1, NAT9, GNB2, YKT6,
SPRED2, CHST14, AP2A1, NCSTN, CHSY3, GAS2L1, RAI1, SH3BP1, KIFC3, PRR5, ALDH18A1, NCLN, CTIF, ZNF275, TNFAIP1, RAB11FIP5, HDAC7, HSPG2, ACLY, ZDHHC9, SPARC, KDELR3, ADAMTS10, RAB5C, PTPRF,
CDH11, HEG1, HS3ST3B1, BAIAP2, MYO10, LRFN5, XPO6, NFKBIE, USB1, RPN2, ADAM12, AP2M1, ZDHHC8, SPINDOC, CYFIP1, GALNT10, AP2A2, PLK3, SPATA31E1, LOX, WDR1, DGKQ, POGLUT2, KIF3C, ATP13A1,
PXDC1, DHCR7, RELL2, DDOST, PARVA, TPD52L2, GORASP2, GPR173, MEIS3, IGFBP3, FADS2, MEX3D, DNAJC5, SDF4, RPS6KA4, MSTO1, RP1-290F12.3, RGS19, CNPY3, MED22, YIF1B, SLC37A3, BAX, TXNDC5, MTHFD1L,
PIP5K1C, PLXND1, TFE3, RAI14, ARHGEF40, SCAMP4, PGM3, WIZ, APMAP, MICALL1, MEAK7, EVX1, COPG1, BAHCC1, GLG1, PTPN9, ARHGAP23, PCDH10, GFUS, TM9SF4, PPRC1, MARCHF4, MYH9, PLD2, TMEM44
